# Apoptosis Block in Synovial Fibroblast

Organism: Homo sapiens
Source: Enrichr library Elsevier Pathway Collection
Set type: genes taking part in a curated pathway
Resource: http://www.transgene.ru/disease-pathways/

Genes (36):
- NFKBIA (NFKB inhibitor alpha)
- DIABLO (diablo IAP-binding mitochondrial protein)
- BCL2 (BCL2 apoptosis regulator)
- TRADD (TNFRSF1A associated via death domain)
- MAP2K6 (mitogen-activated protein kinase kinase 6)
- DAXX (death domain associated protein)
- CASP8 (caspase 8)
- TNF (tumor necrosis factor)
- TNFRSF11B (TNF receptor superfamily member 11b)
- TRAF2 (TNF receptor associated factor 2)
- BIRC5 (baculoviral IAP repeat containing 5)
- FASLG (Fas ligand)
- TNFRSF1A (TNF receptor superfamily member 1A)
- BIRC2 (baculoviral IAP repeat containing 2)
- MAP3K5 (mitogen-activated protein kinase kinase kinase 5)
- FADD (Fas associated via death domain)
- CASP10 (caspase 10)
- MAP3K7 (mitogen-activated protein kinase kinase kinase 7)
- MAPK14 (mitogen-activated protein kinase 14)
- TNFRSF10A (TNF receptor superfamily member 10a)
- TNFSF10 (TNF superfamily member 10)
- TNFRSF10B (TNF receptor superfamily member 10b)
- TNFRSF1B (TNF receptor superfamily member 1B)
- SUMO1 (small ubiquitin like modifier 1)
- BIRC3 (baculoviral IAP repeat containing 3)
- CASP3 (caspase 3)
- BID (BH3 interacting domain death agonist)
- MAP2K3 (mitogen-activated protein kinase kinase 3)
- MAP3K14 (mitogen-activated protein kinase kinase kinase 14)
- MAP2K7 (mitogen-activated protein kinase kinase 7)
- CYCS (cytochrome c, somatic)
- BAX (BCL2 associated X, apoptosis regulator)
- TNFRSF6B (TNF receptor superfamily member 6b)
- FAS (Fas cell surface death receptor)
- CASP9 (caspase 9)
- MAPK8 (mitogen-activated protein kinase 8)
